Termination Of Translesion DNA Synthesis R-HSA-5656169
Homo sapiens, Enrichr library Reactome 2022

Set type: genes taking part in a curated pathway
Resource: https://reactome.org/download-data

Genes (32):
- ISG15 (ISG15 ubiquitin like modifier)
- PCLAF (PCNA clamp associated factor)
- PCNA (proliferating cell nuclear antigen)
- POLD1 (DNA polymerase delta 1, catalytic subunit)
- POLD2 (DNA polymerase delta 2, accessory subunit)
- POLD3 (DNA polymerase delta 3, accessory subunit)
- POLD4 (DNA polymerase delta 4, accessory subunit)
- POLE (DNA polymerase epsilon, catalytic subunit)
- POLE2 (DNA polymerase epsilon 2, accessory subunit)
- POLE3 (DNA polymerase epsilon 3, accessory subunit)
- POLE4 (DNA polymerase epsilon 4, accessory subunit)
- POLH (DNA polymerase eta)
- POLI (DNA polymerase iota)
- POLK (DNA polymerase kappa)
- POLR1A (RNA polymerase I subunit A)
- POLR1B (RNA polymerase I subunit B)
- REV1 (REV1 DNA directed polymerase)
- RFC2 (replication factor C subunit 2)
- RFC3 (replication factor C subunit 3)
- RFC4 (replication factor C subunit 4)
- RFC5 (replication factor C subunit 5)
- RPA3 (replication protein A3)
- RPS27A (ribosomal protein S27a)
- SLC19A1 (solute carrier family 19 member 1)
- TRIM25 (tripartite motif containing 25)
- UBA52 (ubiquitin A-52 residue ribosomal protein fusion product 1)
- UBA7 (ubiquitin like modifier activating enzyme 7)
- UBB (ubiquitin B)
- UBC (ubiquitin C)
- UBE2L6 (ubiquitin conjugating enzyme E2 L6)
- USP32 (ubiquitin specific peptidase 32)
- USP43 (ubiquitin specific peptidase 43)
